GO term: open tracheal system development
Species: Drosophila melanogaster
Database: Gene Ontology annotations
Description: The process whose specific outcome is the progression of an open tracheal system over time, from its formation to the mature structure. An open tracheal system is a respiratory system, a branched network of epithelial tubes that supplies oxygen to target tissues via spiracles. An example of this is found in Drosophila melanogaster.
Identifier: GO:0007424
Parent terms: is a respiratory system development
Child terms with annotated genes: epithelial cell fate determination, open tracheal system (3); tracheal outgrowth, open tracheal system (17); epithelial cell migration, open tracheal system (36); dorsal trunk growth, open tracheal system (8); liquid clearance, open tracheal system (30); regulation of tube architecture, open tracheal system (100); epithelial cell type specification, open tracheal system (9); tracheal pit formation in open tracheal system (10); spiracle morphogenesis, open tracheal system (23); branching involved in open tracheal system development (62)
Aspect: biological process
Evidence codes: HMP high-throughput mutant phenotype; IEA electronic annotation; IEP expression pattern; IGI genetic interaction; IMP mutant phenotype; NAS non-traceable author statement; TAS traceable author statement

Genes annotated directly (98):
- Rac2 (Rac2): involved in, IGI with Rac1 PMID:12588856
- vri (vrille): involved in, IMP PMID:20507356
- CG7497 (uncharacterized protein): involved in, IMP PMID:40344083
- knk (knickkopf): involved in, IMP PMID:10887083; IMP PMID:16339194
- kkv (krotzkopf verkehrt): involved in, IMP PMID:16277981
- barr (barren): involved in, IMP PMID:9927461
- shot (short stop): involved in, IMP PMID:11880359; TAS PMID:12867052
- verm (vermiform): involved in, IMP PMID:16431370; IMP PMID:16431371
- mbf1 (multiprotein bridging factor 1): involved in, IGI with apt PMID:12506002; IMP PMID:12506002
- Rac1 (Rac1): involved in, IGI with Rac2 PMID:12588856; IMP PMID:17113384
- Hsp60C (Heat shock protein 60C): involved in, IMP PMID:16385159
- Mmp2 (Matrix metalloproteinase 2): involved in, IMP PMID:20152186
- jing (jing): involved in, IMP PMID:12015288
- Osi18 (Osiris 18): involved in, IEP PMID:29548969
- Cdk4 (Cyclin-dependent kinase 4): involved in, IMP PMID:12586062
- pnt (pointed): involved in, IMP PMID:26632449; IMP PMID:31237953
- salm (spalt major): involved in, IMP PMID:15620646
- Cad88C (Cadherin 88C): involved in, IGI with shg PMID:17113384
- Ubx (Ultrabithorax): involved in, IMP PMID:16198330
- hry (hairy): involved in, IMP PMID:15848387
- bnl (branchless): involved in, IMP PMID:16481357; IMP PMID:26632449; IMP PMID:31237953
- trh (trachealess): involved in, IMP PMID:21963537; IMP PMID:8557198
- Wnt2 (Wnt oncogene analog 2): involved in, IGI with wg PMID:11717401
- vn (vein): involved in, IMP PMID:26632449
- elB (elbow B): involved in, IMP PMID:12117809
- pio (piopio): involved in, IMP PMID:12973360
- dpy (dumpy): involved in, IMP PMID:12973360
- bs (blistered): involved in, IEP PMID:7600954
- InR (Insulin-like receptor): involved in, HMP PMID:21750678
- thr (three rows): involved in, IMP PMID:9927461
- csw (corkscrew): involved in, IGI with bnl PMID:16481357
- btl (breathless): involved in, IEP PMID:1849109; IMP PMID:26632449; IMP PMID:31237953
- mir-274 (mir-274 stem loop): involved in, IMP PMID:31666321
- pyd (polychaetoid): involved in, IMP PMID:21508316
- hop (hopscotch): involved in, IMP PMID:12586062; IMP PMID:14654218
- peb (pebbled): involved in, IEP PMID:10694415
- tkv (thickveins): involved in, IMP PMID:15848387; IMP PMID:7720555
- Src42A (Src oncogene at 42A): involved in, IMP PMID:16469972; IMP PMID:18305002; IEA
- Osi20 (Osiris 20): involved in, IEP PMID:29548969
- Mipp1 (Multiple inositol polyphosphate phosphatase 1): involved in, IMP PMID:26628373
- DAAM (Dishevelled Associated Activator of Morphogenesis): involved in, IMP PMID:16469972
- hid (head involution defective): involved in, IMP PMID:16198330
- Cad96Cb (Cadherin 96Cb): involved in, IGI with shg PMID:17113384
- grh (grainy head): involved in, IEP PMID:12466193
- Vhl (von Hippel-Lindau): involved in, IMP PMID:10851083
- Akt (Akt kinase): involved in, IMP PMID:11740943
- esg (escargot): involved in, IMP PMID:20152186
- nrv2 (nervana 2): involved in, IMP PMID:10887083
- rtv (retroactive): involved in, IMP PMID:16339194
- Lac (Lachesin): involved in, IMP PMID:10887083; IEP PMID:14681183; IMP PMID:14681183; IMP PMID:16421189
- awd (abnormal wing discs): involved in, IEP PMID:14630942; IMP PMID:14630942
- crb (crumbs): involved in, IMP PMID:17113384; IMP PMID:30645584
- mmy (mummy): involved in, IMP PMID:10887083; IMP PMID:16277981; IMP PMID:16368930
- noc (no ocelli): involved in, IMP PMID:12117809
- pck (pickel): involved in, IMP PMID:10887083; IMP PMID:14536062
- Hr78 (Hormone-receptor-like in 78): involved in, IMP PMID:14599492
- stumps (stumps): involved in, IMP PMID:14993266; IMP PMID:15848387
- dome (domeless): involved in, IMP PMID:11696329; IMP PMID:11825879; IMP PMID:17113384
- Mmp1 (Matrix metalloproteinase 1): involved in, IMP PMID:17082773
- Hs6st (Heparan sulfate 6-O-sulfotransferase): involved in, IGI with Hs2st PMID:16966419; IMP PMID:16966419
- shi (shibire): involved in, IMP PMID:14630942
- rib (ribbon): involved in, TAS PMID:12593813; NAS PMID:12742168; IMP PMID:9286684
- conv (convoluted): involved in, IMP PMID:10887083
- dia (diaphanous): involved in, IMP PMID:16469972
- Abd-B (Abdominal B): involved in, IMP PMID:17113384
- apt (apontic): involved in, IMP PMID:12506002
- Src64B (Src oncogene at 64B): involved in, IMP PMID:18305002; IEA
- Rho1 (Rho1): involved in, IMP PMID:16469972; IMP PMID:17113384
- Osi24 (Osiris 24): involved in, IEP PMID:29548969
- sinu (sinuous): involved in, IMP PMID:10887083
- ct (cut): involved in, TAS PMID:11810238
- Hs2st (Heparan sulfate 2-O-sulfotransferase): involved in, IGI with Hs6st PMID:16966419; IMP PMID:16966419
- Osi19 (Osiris 19): involved in, IEP PMID:29548969; IMP PMID:36689473
- wts (warts): involved in, HMP PMID:21750678
- Osi17 (Osiris 17): involved in, IEP PMID:29548969
- sty (sprouty): involved in, IMP PMID:16481357; IMP PMID:31666321
- Ptp4E (Protein tyrosine phosphatase 4E): involved in, IGI with Ptp10D PMID:18237413
- Stat92E (Signal-transducer and activator of transcription protein at 92E): involved in, IMP PMID:14654218
- shg (shotgun): involved in, IMP PMID:17113384; IEA
- Osi9 (Osiris 9): involved in, IEP PMID:29548969; IMP PMID:36689473
- put (punt): involved in, IMP PMID:15848387
- Ptp10D (Protein tyrosine phosphatase 10D): involved in, IGI with Ptp4E PMID:18237413
- kug (kugelei): involved in, IMP PMID:15047711; IEA
- Vav (Vav guanine nucleotide exchange factor): involved in, IMP PMID:15950967
- Btk (Bruton tyrosine kinase): involved in, IMP PMID:16469972
- serp (serpentine): involved in, IMP PMID:16431370; IMP PMID:16431371
- gammaCOP (Coat Protein (coatomer) gamma): involved in, IMP PMID:18802472
- Pgant35A (Polypeptide N-acetylgalactosaminyltransferase 35A): involved in, IMP PMID:17098739
- Mrtf (Myocardin-related transcription factor): involved in, IMP PMID:15314239
- cv-c (crossveinless c): involved in, IMP PMID:17113384
- apn (apnoia): involved in, IMP PMID:30645584
- aft (adrift): involved in, IMP PMID:10068643; IEP PMID:11992723
- Nsf2 (N-ethylmaleimide-sensitive factor 2): involved in, HMP PMID:21750678
- Osi15 (Osiris 15): involved in, IEP PMID:29548969; IMP PMID:36689473
- wun (wunen): involved in, IMP PMID:22675212
- vari (varicose): involved in, IMP PMID:10887083; IMP PMID:18847477
- Tsc1 (Tsc1): involved in, HMP PMID:21750678
- ems (empty spiracles): involved in, IEP PMID:11992723; IMP PMID:11992723

Genes annotated directly: involved in, IEA (7):
N, Mhc, Csk, zip, CadN, sli, trol

Further genes annotated to more specific terms (160):
AdamTS-A, ago, aPKC, arm, Atpalpha, bark, baz, Blimp-1, bou, btsz, caps, CCT3, Cdc42, Cds, CG14933, CG3376, Chc, chico, Cht12, Cht2, Cht5, Cht6, Cht7, ci, cnk,
cold, colt, cora, crim, crok, dally, DCTN1-p150, deltaCOP, Dhc64C, Dlic, dlp, dmt, dnd, dpp, drk, ds, dsh, Dsor1, dysf, ed, Egfr, emp, en, Fas2, fj,
flz, foi, form3, ft, fz, garz, Gasp, Gli, Gyc76C, Hakai, heca, hh, Hph, ich, Idgf6, if, IKKepsilon, klar, kni, knrl, ksr, kune, L, Lam, LanA,
lin, lolal, M6, Mcr, Membrin, mew, Mkp3, Moe, mTor, Mtp, mys, Nach, Np, Nrg, Nrx-IV, obst-A, pan, par-6, pasi1, pasi2, ppk11, ppk19, ppk28, Pten, Rab11,
Rab35, Rab39, Raf, Ras85D, Rbcn-3A, Rbcn-3B, rhea, Rheb, rho, RhoGEF2, RhoGEF64C, rl, Rop, ru, Sac1, sano, scb, Sdc, Sec23, Sec24CD, Sec5, seq, sfl, sgl, Shc,
Slik, Smn, Sos, spi, Spn43Aa, sqh, sr, stac, Stam, stan, Syt1, Syx1A, tau, Timp, tpr, Trf2, Trhn, trn, TSG101, ttk, uif, Vha100-1, Vha13, Vha26, Vha68-2,
VhaAC39-1, VhaAC39-2, VhaPPA1-1, wash, wat, wg, wkd, wus, Zpr1, Zyx
